PASK (PAS domain containing serine/threonine kinase)
Homo sapiens, KEA3, ARCHS4.coexp library

Content: genes co-expressed with the kinase across public RNA-seq samples

Co-expressed genes (300):
RIPOR2, REXO1, CSNK1G2, GPR174, HNRNPL, CLEC2D, STAT5B, TNFAIP3, SEPTIN1, TRABD, PDE7A, ABCA7, TRAF3, ZAP70, BTN3A1, TRBC2, MAP4K1, ITK, STK4, ARHGAP45, NLRP1, ACIN1, GCSAM, SF3A1, MGAT4A,
HAPLN3, GIMAP4, ARID5A, PRKD2, TRAV36DV7, TMEM63A, P2RY10, GIGYF1, POLE, SRRM2, CCDC88C, ETS1, RASA3, FBRS, SYTL1, GVINP1, RPSA, ANO9, ZNF815P, GIMAP7, HNRNPUL1, PHF12, HDAC1, P2RY8, GIMAP5,
SIGIRR, TNFRSF14, RPS2P5, GRAP, CXCR4, FAM193B, SPATA13, RPL13A, WDR6, FAM53B, ARHGAP4, ATM, KMT2B, EVL, RASGRP2, TYK2, INO80E, FCER2, KLF13, TAP1, RPL29, STAT6, MAP4K2, CCAR2, ATP2A3,
RPL7A, KLF2, DGKA, IKZF1, CD5, LEPROTL1, U2AF2, GIMAP8, RPL10, RPL23AP42, TEPSIN, SH3BP1, RPS9, CARMIL2, TMC8, CDKN1B, NUP210, CARD11, LRCH4, CLASRP, SLAMF6, ARHGEF1, TMEM131L, CPSF7, INPP5D,
PTPRC, EEF1D, ATXN2L, DDX11, PCED1B, RNF166, BTN3A3, RPS4X, PDE3B, LY75, WIPF1, SASH3, MTA2, TLE5, TNFRSF8, LIMD2, RPL18, ILF3, MOB3A, GIMAP1, RCAN3, B2M, HLA-A, STK10, PPP6R1,
PLCG1, UBASH3A, TBATA, RHOH, DOCK10, SUSD3, PIK3CD, SEMA4D, CORO1A, PTPRCAP, LEF1, GIMAP2, FAM78A, TRAF3IP3, DENND1C, CD53, LCK, ACAP1, CD37, NLRC3, CD48, GIMAP1-GIMAP5, IKZF2, LAT, FNBP1,
CAMK4, CD79A, SELL, CMTR1, FGD3, DAZAP1, IRF3, GMIP, NOP53, IL27RA, CDC42SE2, RAVER1, S1PR1, BICDL1, GRAPL, FMNL1, TPT1, RPL3, CCDC88B, SEPTIN9, TMC6, TBC1D10C, EML3, MKNK2, SETD1B,
SRRT, MSL3, NLRC5, ANAPC2, GRK6, TIGIT, DENND2D, CCR7, RAC2, SYNGAP1, PIM2, NECAP2, KDM2B, GIMAP6, XAB2, LCP1, ICOS, RPL28, CYTIP, LBH, PCBP1, MLLT6, DEF6, CYLD, ITPKB,
HLA-B, RPL30, AKAP17A, RASSF5, EEF1A1, MYO1G, TCF3, IL16, CD6, FCMR, CYFIP2, DOCK2, IL2RG, PBX2, FUS, GRK2, RPL10A, JMJD7-PLA2G4B, TRBV30, TMEM259, SLC7A6, TRRAP, HCLS1, ISY1-RAB43, SNRNP70,
RASGRP1, PGGHG, EEIG1, GOLGA8B, TRAC, CSK, DCAF15, ZNF101, RASSF3, TRIM28, SUN2, EEF1G, SMAP2, CHMP7, CD22, PACS1, NFKB2, DUSP16, PBXIP1, TMEM204, TACC3, WDR82, PIK3IP1, AKNA, RBM38,
ARHGAP30, DOCK8, GPSM3, RAB43, UBTF, GPR15, FYN, CD27, S1PR4, TRBC1, HNRNPF, FAM107B, CD7, TESPA1, BCL2, ITGAL, KMT2D, CD28, MTERF4, RPS3, TUBGCP6, SPN, ARHGAP9, CD247, RGS14,
LENG8, JADE2, RNF44, TCF7, CHD3, SARAF, FYB1, CYTH1, PTK2B, SEPTIN6, BLK, PABPC1, RASAL3, RPS6, MFNG, CD3E, SF1, LCP2, CXXC1, RBL2, IL7R, ARRDC2, PPP1R16B, PSD4, SPOCK2
